Gene set: cell junction
Species: Homo sapiens
Database: Harmonizome dataset COMPARTMENTS Text-mining Protein Localization Evidence Scores
Description: A cellular component that forms a specialized region of connection between two cells or between a cell and the extracellular matrix. At a cell junction, anchoring proteins extend through the plasma membrane to link cytoskeletal proteins in one cell to cytoskeletal proteins in neighboring cells or to proteins in the extracellular matrix. (Gene Ontology, GO_0030054)
Set type: cellular component
Association: protein-cellular component associations from automated text-mining of biomedical literature
Measurement: association by text-mining

Genes (1824):
OCLN GJA1 TJP1 PXN CDH1 CLDN7 CLDN1 VCL CLDN5 SRC CLDN4 FN1 CDH5 DSP CLDN3 JUP DSG1 CDH2 TJP2 NPHS1 GJC1 GJB1 GJB2 DSG3 GJD2
AKT1 PTK2 DSG2 COL17A1 GJA5 RAC1 RAC3 CTNND1 DSC2 PKP2 GJA4 CTNNB1 NPHS2 CDC42 NECTIN1 F11R DSC3 AFDN ZYX ILK PTK2B CLDN16 MARVELD2 GJB6 PKP1
BCAR1 CGN CRK CD2AP SEBOX TJP3 MMP9 TNS1 ITGB1 PTPN11 ITGB4 PARD6A VASP MMP2 CLDN8 ALB CLDN11 PANX1 CLDN6 PALS1 PTPN12 KIRREL1 DSC1 ICAM1 TGFB1
EGFR VEGFA CLDN14 GJA3 TNF CLDN18 MYLK CTTN FYN CSK EZR CLDN15 CLDN2 PTPRD CNTNAP1 CAV1 SDC4 PATJ GJB3 ESAM CLDN10 ITGB6 GJA8 MSN HGF
JAM3 CLDN19 PKP3 GRB2 ITGA6 FERMT1 DNM2 CDSN JUN ITGB7 CD4 ITGB8 PANX2 EPHA2 RDX ITGB2 FERMT2 GJC2 PTEN ITGB3 PTPN3 CDH11 INS MET CD44
ANGPT1 GIT1 CLDN12 FGF2 NECTIN2 ACTN4 TLN1 IVL ARHGAP35 VCAM1 DLC1 IL1B DSG4 MPDZ CLMP RAB13 DNAH8 IQGAP1 CASP3 CD81 MARVELD3 GRB7 COL7A1 PKP4 CRB1
CCND1 MAPK3 LAMB2 TIAM1 GUK1 ALPP IGF1 ERBB2 ALPG ALPL TNC PARVA ITGA5 MIP PLAU PAK1 NEDD9 HRAS PANX3 MAPK14 PERP GJB5 GRP CTNND2 THBS1
DLG1 PPL FOXP3 TP53 CXADR LPP FLG SPP1 MYLK3 LAMB3 TRIP6 NOS3 MBTPS1 KDR ZHX2 PKN1 CTNNA1 CRKL GJC3 TNS2 YBX3 CD79A SYNPO KNG1 HNF4A
RAPGEF1 GFAP RAC2 STAT3 AMOT EFNA1 SLC25A16 NOTCH1 ROCK1 CLDN9 AQP4 ARHGAP1 IGSF5 ANGPT2 ABCB1 PKD1 LAMC2 ARHGEF7 EPHB4 FGF1 KRT18 ITGAV LORICRIN TNS4 PARVB
BCAR3 CFTR TMEM43 GIT2 PARD3 DMD SYMPK MAPK8 LIM2 HBA1 GJB4 F8 EPB41 LRPAP1 HBA2 CD34 AQP2 CXCL12 RB1CC1 CCL2 DOCK1 PTPN1 KRT8 CD151 MTOR
VAV2 IGF1R TGFB3 MMP7 LEF1 CASK KRT14 LHX3 LIN7A DST PVR CXCL8 CBL NF2 MMP14 GRHL2 CD9 SELE CALM2 CALM3 CALM1 ENO2 ARVCF SAR1A KRT3
ESR1 RASA1 JAM2 GSTA4 CCM2 IL6 TLR4 EVPL YES1 PLG GSTA1 GSTA2 SMAD2 STARD13 FOS GSTA3 CRB3 PALLD FTL LIN7C TF RAP2B PTS FTH1 ROCK1P1
GJD3 CTNNA3 HBEGF VWF EPHB2 TIMP1 CADM1 RHOB ITGA4 EFNB1 NFASC FLT1 AJUBA MARCHF7 PFN1 ARF3 TIMP2 PTGS2 RAB1B LIMS2 PCNA LPXN TRPC6 MARK2 LIMS3
SORBS1 ITGA3 AQP5 LASP1 POPDC1 ARHGAP18 ANK1 LYN CCN2 ACTG1 FLNA CNTN1 CTLA4 RACK1 ACTB S100A4 SLC2A1 ITGAM RND3 KRT7 AQP3 ITGA2 CDH13 NCAM1 THY1
NEXN MAPK1 TLR2 RAPGEF3 PSMC6 EFNB2 EDN1 ZEB1 TPM1 FSCN1 PTPRN2 FERMT3 APC ABCG2 HEPACAM PFN2 PLEC SDC1 PLEK FLT4 CDX2 PLEKHA7 ARF6 VEZT ACE
CDKN1A CIB1 WT1 RAP1A DAG1 VSIG1 PGM5 SRF IL10 SCN5A MMP1 MMP3 ANXA2 NPS TM4SF5 KLK7 PFN4 RAPGEF2 KRIT1 IL1A DES CALCA SYK JAK2 TYRO3
DDN PTPRM CELSR1 MUC5B AREG PPBPP1 GSK3B DPP4 CALR MICALL2 CLDN17 CD40 CDH18 DNTT KRT5 ANXA5 BGLAP FGF7 TBX1 KRT1 CDH4 LRP2 SMAD3 LGALS3 KAZN
MGAM ASAP1 BMP4 NRAS CDKN2A PDCD10 KRT12 MAGI2 ARHGEF18 NHERF1 MAPK11 FMN1 WASL STK11 ITGAL KRT20 KRT19 ERBB3 TGM2 PNN JAML SCRIB EPHA3 ROCK2 DDR1
CSN1S1 RPE65 PLAT SDC2 KIRREL2 SHB KRT10 KRAS NPHP1 APBB1IP ISL1 KLK5 ZFYVE21 CD68 NID1 EPS8 EVL MYOCD AFP ACP3 PKD1P6 GSN NECTIN4 CALCOCO2 MARCKS
ITGA2B TSLP EPHA1 PTH KIRREL3 PTPRJ NRP1 PARD6B IL2 AMOTL1 NGF MUC1 LCK F2R XIRP2 ARHGDIA LAMA3 CLDN25 PTPRB CRB2 CSF2 TAC1 IRS1 NCK2 ANK3
BMP2 FGFR2 PDZK1 NES PARD3B GRPR ST14 MGAT5 BSG CDH6 WNK4 TFF3 MCAM EPHA5 AXIN1 TLN2 TNS3 PARVG SCARB1 EPHB3 IBSP EPHA4 XIRP1 RET PPFIA1
TG PRKD1 CCN1 FBXO7 RUNX2 SI SYP ITGB5 ITGB1BP1 PAX6 CAST VAV1 ZEB2 NISCH CCN3 NUMB BEND3 PTGER4 SEMA3A NET1 SPINK5 UTRN MPP3 SIRPA TFRC
PRKN MUC2 EPHA7 VANGL2 MAGI1 LMX1B TTN TES ALCAM ACTA1 CLDN20 PPHLN1 CD86 PLCG1 DECR1 LIMA1 WNT1 CFL1 ITGA7 MAPK9 SMAD4 CCDC85C LIMK1 MYL2 WNT5A
CEACAM1 GLB1 CDKN1B ARHGEF2 RAP1B SOX18 CALD1 KLF8 EEA1 RPS6KB1 SNAI1 KCNA5 SHH GAST ADCY2 SRRM1 RASGEF1C ITGA1 PGR AJAP1 INPPL1 ILDR1 GNRH1 CAT PTPA
CD69 RNGTT CDK4 ZNF384 PRKD3 AVP P2RY2 TNFRSF18 CCR5 EPPIN RTKN FASLG CD40LG FAT4 GDNF PDGFB KRT13 GCG INSR ERBB4 CRTAM FGFR1 P2RX7 ESPN WTIP
L1CAM TAP1 POMC CD47 KLF4 MAEA AMOTL2 MACF1 UBE3A PARP1 CDK20 ARHGAP31 BEND5 FBXO2 PODXL ARHGEF28 PPP1R12A PSEN1 RRAS FAT1 ADAM17 F2RL1 WAS TGM1 MAL2
YAP1 RICTOR ERVW-1 LGALS1 TNFRSF1A AR PGF CCR2 DMPK CCKBR CD82 LIMS1 PRSS8 CDX1 RSU1 PCDH17 PIGR ARHGEF6 MGAT3 EFS TNFRSF1B DLG4 SAMTOR C15orf32 CCDC85A
C6orf62 SELP PI3 MMP13 NEBL PRF1 SERPINE1 LMO7 JAG1 LSR ILDR2 FLOT1 GRB14 PVALB MPO HSP90AA1 GAL3ST1 PCDH12 CDK2 TSPO PTPN13 CAV2 NEB ELANE SYNM
LY6D NEO1 ABCC4 MYL12A SST THBD RAPGEF6 CALB2 ATP1B1 AHNAK FLNC TGFB2 NT5E ACTN1 CAPN2 WNT3A KRT4 AHR DCHS1 BAX SMURF1 GATA4 ABL1 CCL5 CD80
TLR3 LAMA2 DLL4 LATS1 CSN2 ADAM12 IL13 SORBS2 REN MYO5B RLBP1 PCDH9 ADAM10 IL4 MYO9A TRAF4 MYOC GJA9 ACHE S1PR1 RAB11A SOD2 TAT COL18A1 PDGFRB
MAP2K7 ADAM15 PCDH11X NPPA BHLHA15 ANPEP ASAP2 MYD88 CXCR4 MAP4K5 ICAM2 TUBA1A DBN1 EPB41L2 STOM PLS1 CASP8 PPARG MYO7A B3GAT1 VIP MUC4 HIF1A KLK6 NR3C1
SOX9 EDNRA NFKBIA PMP22 NECTIN3 AQP6 UPK3A EDNRB EGFL7 TLR5 PTPRS ICAM3 GRB10 LOX COL1A1 FZD4 PCDH11Y ALPI STRADA SPARC ACTR2 TIAM2 IFNA1 RASD1 NTN1
SERPINI2 EXOSC1 ANGPTL4 DEFB129 DEFB106A TRIM10 IL36B SNRNP35 YBX1 CRIM1 FHL1 CDCP1 WNT2 LYZ LALBA SPTAN1 PLEKHH2 MYOD1 MFGE8 GAB1 LDLR CGNL1 BIRC5 CDON FBN1
STK4 PAK2 CNR1 SSX2IP PRP4K FOCAD OSM JCAD TGFBI CXCL10 MOG TERT GUCY2C MYOG TLK1 ITGA8 IL15 MBP TESK1 RHOC EPCAM SLC2A2 FHL2 KCNJ10 TP63
SHROOM2 HLA-C SCARA5 NOD2 RHOU KCNA2 RHOJ AQP8 SOX12 BCHE GJB7 NHS NELL1 PDSS1 RAP1GAP AQP1 CCK PAK4 CXCR1 EGFL6 EIF2AK3 COL22A1 CHAT MDM2 SLAMF1
LAMA5 ITGAE NOX1 PDPN FSCN3 ECT2 MCF2 TIMP3 TGFBR2 OLFM3 NPR1 PROM1 LRRC7 ETS1 TNNI3 CAB39 B3GNT6 ABCF2 CDH17 HDAC9 ASL COL8A2 MAP4K4 ATP11A SOX2
RALA MIR223 CCR7 ZER1 PIK3CA BMX PPP1CA PACSIN2 ECM1 RTCB FSCN2 TEAD4 TRPV4 FUT4 MUC16 STARD8 NKX2-5 FLNB CD226 KCNJ1 HAS2 SLC16A1 CASR GLUL CDK5
HECTD1 CASP6 BCR HMOX1 VEGFC ACTR3 RPSA MSLN INPP5D NOX4 TH EDA CDH7 ANKK1 TRPV1 ATR CTSG WNT11 PPP1R14A SIPA1L3 RALGPS1 MAP2K1 IL32 CTSL PTPRH
ARPC3 SRCIN1 CD58 CLN5 CCR1 TACSTD2 SDCBP GREM2 ANXA1 PDLIM2 RIC1 BCL2L1 NEDD4 VCAN VASH1 CD209 RPTN PTPRF TRPM7 TNFRSF11B KLK3 CDH19 AXIN2 CCL20 PRL
BST1 GP6 RAPH1 PPP2CA STX2 CD24 COL13A1 MAP2K2 KITLG TAGLN KLF6 TTC9 NF1 ARHGEF1 KCNK17 EPB41L1 SOS1 EPHB1 FGFR3 FGR FGF4 FAT2 NTN4 MBTPS2 LLGL2
CTHRC1 FLII SCN8A MIR197 WWTR1 ARAP2 CADM3 NHERF2 CD63 SLC26A4 PEPD MIR203A SEMA3B TPBG CCR6 LMNA SELL GCM1 PPFIA3 FLT3 KLF2 BSND CXCL2 CLDN22 SCN3A
LYVE1 KCNAB3 ANKRD28 TGFB1I1 PLCG2 HLA-B WWC1 PTPN14 TSC2 MYO9B RASSF8 GDF9 NR3C2 CYP1A1 RB1 BMP7 XIAP COL5A2 DIXDC1 DCC SLC12A2 DAB2 VEGFD PRKCA CEACAM6
ULK1 MB ATP7B NOG FOXC2 LRP5 NEUROD1 LIMD1 HCK LOXL2 CHST8 MUC17 NRG1 ARHGEF11 DCN EDA2R CCL3 APOE CXCR2 GGT1 CNTN2 GZMB HNRNPU EPAS1 ATXN3L
S1PR2 PPP1CB SFN RHOD RIPK4 TGFBR1 FBLN2 HELZ TMSB4X RAB3D XPNPEP1 RARA RTN4R PKD2 WFDC13 PTPRC ARHGAP17 AMBN CMA1 EXOC3 FLOT2 ATG13 RRAS2 ANXA9 NPPC
CDH10 EGR1 CXCR5 PCDH18 AXL RECK ZG16B ABCC1 SLC22A8 EMP1 BHLHE22 ESRP1 AMER1 PICK1 TIMCC BGN SLC12A4 ABCC2 MYO6 LPAR2 IL34 CD36 CARD17P MYH6 PDGFC
GATA6 ARHGAP5 VHL ARHGAP30 TMEM204 YOD1 CSRNP3 EXTL1 PHACTR4 RABL3 FBLIM1 RAVER1 STK25 RHOA DAP MAPK7 MIR15B CAMSAP3 ITGB1BP2 RHOBTB2 NRP2 C4B KCNG2 LGI3 MIR95
RALGAPA1 TYK2 SH2D4A TNK2 ARHGAP10 AIPL1 KCNH1 MERTK SEMA3E CSPG4 PIK3CG MYOM1 ENPP2 CDH3 ARHGEF12 EFNB3 DYRK1A PTGER2 MARK3 IRS2 SHROOM3 STRN MYCN NHSL1 NHSL2
TMIGD2 LNX1 CPNE3 COL6A3 ANKRD13A FGFBP3 CLCNKB HRG PPP6C MYOZ1 PPP3CC PLK4 TENM4 GNA12 SLK POSTN HAPLN3 PPP5C GRAP2 PPP2CB CLEC4F ARAP3 PF4 KLHL11 CRIP2
NRAP SVIL UPK2 CDC42BPG PPP3CB SLC35F2 PPEF1 RIPK1 EHF BSPRY MRPS7 PPP3CA DUX4L4 DUX4L9 AKT2 ASB2 NEDD4L SGCD PTP4A1 PLCE1 SMPDL3B TNXB TRPM6 TNXA SLCO1A2
OVOL1 SLC15A1 SLC9A3 KCNQ4 CCNB1 FSHR SV2B CSRP2 LAYN SFTPA2 AMER2 GPR52 CACNG1 ATP1A4 COL3A1 ARF5 TTR TNNT2 ARHGAP11A NCKIPSD SFRP4 GUCY2D PLXNA1 NUDT16L1 KRT81
EIF4E KRTAP3-2 KLK14 RASSF6 PLEKHA1 ARF1 PPP1CC ATP2A2 UBN1 GPR158 RANGRF SH2D5 VAMP5 CFAP251 PLEKHA2 KCTD7 GPR155 POPDC3 FRMD5 ARL4C SDK1 SETD7 MAFB CMIP TEP1
CACNA1C IGSF11 SCN1B ARHGAP24 ADAM22 F2RL3 ELP5 HYAL3 ACTC1 MIR212 POPDC2 POU3F4 ELL CSRP3 PPP2R1A ALPK3 CERCAM AKR7A3 FRMPD2 RCCD1 ELF3 CLIC5 TECTA MYH9 DEFB106B
KIFC3 RAB25 ETV4 CHCHD2 EIF4EBP1 ETV5 MICALL1 PLXNC1 TCF21 PDLIM3 TESK2 THSD7A VILL DMTF1 LCP2 PDGFD FBLN7 CCN4 SLC16A11 CREB5 MYOT CAPNS1 LDB3 ZHX1 RPGRIP1
PNMA6A KRT16 MYPN GLDN TNKS2 TRIM15 ZDHHC1 CCL4 AMER3 ATG101 TLR1 RNF182 CCL11 PPBP ARFGEF2 TFF2 PIK3R3 PJVK DKKL1 B4GALNT3 PNPLA5 LDB2 PAG1 VPS16 ABRA
SPDEF CRYGA PIK3R1 MUC6 KCNJ2 ALOX5AP KRT73 PPFIA2 TNNT1 FRK CLEC14A KCNE2 PRX ANXA6 SOX17 BASP1 CACNG2 PTPRK KRT86 RBBP7 BCAM A4GALT KRT71 CHRM1 PCDH20
GPD1L SPTBN4 ATP2C1 RHBDD3 CDK12 IQGAP3 MKX CKAP4 PCDHB3 KLHL20 GALNT12 PLA2R1 HCN4 COX6C PRPF40A STS CD200 PLXNA2 SLC5A4 ATP1A2 ATP1A3 ATP7A CCT8 PDSS2 CCL8
STX8 TBX5 CLASP2 MPZ EHD3 PTPRT MYO1E B4GALT3 B4GALT2 SGCB CTSC PDE4D LCT MYO1C XPR1 COL4A5 LUZP6 AGTR2 SLC10A3 EDAR IRX2-DT ADGRV1 BNC1 G6PC1 WIPF2
KCNMA1 CSH1 MRO KLRK1 CAV3 AKTIP CIB2 FHOD1 CMAS GAS2 SRA1 CSH2 KCNQ1 IRF6 SOX11 NIBAN2 TDO2 CD99 PLPP3 FGD1 NLGN3 COL4A3 GPC1 EIF6 ATP12A
MELTF ATP4A PCDH15 EDF1 PDZK1IP1 MAP4K2 INF2 SH3GL1 FES KCNIP4 NRCAM SUB1 KCNA1 GUSB VDR HBP1 LAD1 MYOM2 AKAP12 IFITM2 GALNT6 SKAP2 FAT3 CTNNAL1 MYH7B
LAMC1 WHRN ID2 LAX1 SOX4 MMP12 NUMBL ADRA1D GABRB1 SLC6A1 MIR21 PIP DEFA6 PARD6G MIR31 MYH2 MRPL12 FAU TMCC2 MAF1 JAK1 SH2D3C CD99L2 CPM FOXA2
SMARCAL1 PHB1 KRT76 PNCK ABCA6 ADD2 PLXND1 LPAR6 GKN2 TBK1 SEPTIN2 ME2 SCN4A ATP5MC3 MUC21 OTOR GPC6 FAAH CRNN EIF1 KCNAB2 KCNIP2 KCNJ4 DUX4L8 VSX1
CADM4 A2ML1 AKR1C4 SPTBN1 SNX5 GIPC1 MAG BHLHE23 MST1 SNRNP200 ME1 CEP290 GJD4 FLRT2 ATP2A1 CRYAB ARMCX1 DLG5 SERPINE2 USP9X TBX2 CMYA5 HAVCR2 CDY2A PTPRZ1
CTTNBP2NL PPP1R9B SETD6 GLS2 CDH20 GDF5 ERBIN ANKRD23 AK7 RPS6 GRHL1 MAP4 IQGAP2 SACS OTOS TNMD COL6A2 SNTA1 COMP ANK2 COL14A1 KRT9 ASB14 PRICKLE4 HLA-DRB1
ME3 CA8 PTGDR COLQ GLS PCDHA1 OBSL1 PRG4 SLC16A7 DDX47 DSPP CLTA EPS8L1 APLF TST ITGA9 KANK2 NCR1 EPN3 OBSCN THBS4 TMEM59 LEFTY1 EMD SOST
BTG1 KDELR1 SLC1A3 TCHH EIF4A1 MEOX1 HSPB2 AGPS PLP1 FZD7 KANK1 EFNA5 OXTR EIF4G2 CSTA MIR130B MATN3 YWHAH KLK13 SCX SSPN CDHR1 S100B CLEC2A DBI
IL3 KRT80 ICOSLG CSF1R STARD7 SUSD2 RTN4 NTF4 XCL2 MAP2 KCNN3 LDLRAD4 KRT74 LHB OPN4 CLK3 SLC4A4 SPRY1 PCDH7 MALL IDO1 SCNN1G SLC1A2 MAPT FXR1
UPRT HSPA4 SELENOS SP8 TMPRSS15 FGD5 CRYBB2 GUCA2A MDH2 CPAMD8 FLRT1 MDH1 GPR83 SLC25A4 CLTC IPO7 LEFTY2 SNTB1 SYBU GAD2 MYO5C CD27 TFDP3 KCNC4 TCF7L1
CARD6 HUWE1 CHGA RAET1G TMPO SPINT1 CXCL9 SLC15A2 ADSL TENM1 HOXC8 SPTB KIF13B SNAI2 ATP1A1 S100A10 HAND2 EIF4A2 ASS1 FOXK1 S100A14 SHOC2 FOXN1 DLG3 IRX6
CD38 OCM TLE6 PCK2 PCK1 ABLIM3 COL6A1 HDAC4 SHKBP1 AGAP2 ARSA CRX GRHL3 GRN LHX2 RNPS1 CEACAM5 GYPC TXNDC9 FGF8 MYH1 GABRA6 RASSF10 OCM2 PGRMC1
CEACAM7 HOXA5 FRY HTR1E STEAP1 CD200R1 CDHR2 USP30 MARCHF2 PXDNL SOCS3 DPT NEK6 TRPC3 APLNR MIA FCGRT TBX18 PINX1 ANKRD2 CD59 CACNB2 MAL USP47 ARHGAP12
CBARP CNOT2 PCDH10 DNAJB1 AMELX USP3 PGM1 FGF9 B4GALT6 PKIA SURF1 PKN2 HPN PCDH1 CACNA1G ICOS DENND6A ADD1 CLRN1 RYR2 AMELY NALCN CDH23 LDB1 HLA-G
TMEM47 PLXNB2 LRRN1 STX3 ASTN1 KCNN4 POLE2 CLCN2 TCF12 RBPJ HOXD3 IFNG HMGA2 HES1 KIR2DL4 FZD3 SCNN1B RALGDS BICC1 PTCH1 SMOC2 PRG2 LIX1 PPP4C CDH15
NHERF4 PCDHGA10 ARID4A ABCA12 MYO1B ROBO1 ACAN EREG BSN DBT ADD3 NIPAL4 TMC6 SERPINB3 TMOD4 KCNN2 PLAGL1 CALB1 CDK1 NANOS3 SPTLC1 PTPRU ARPC1A PABPN1
